GO term: dihydrofolate metabolic process
Species: Homo sapiens
Database: Gene Ontology annotations
Description: The chemical reactions and pathways involving dihydrofolate, the dihydroxylated derivative of folate.
Identifier: GO:0046452
Synonyms: dihydrofolate metabolism
Parent terms: is a folic acid-containing compound metabolic process; is a dicarboxylic acid metabolic process
Aspect: biological process
Evidence codes: IBA biological aspect of ancestor; IDA direct assay; IEA electronic annotation

Genes annotated directly (3):
- ATIC (5-aminoimidazole-4-carboxamide ribonucleotide formyltransferase/IMP cyclohydrolase): involved in, IEA
- DHFR2 (dihydrofolate reductase 2): involved in, IBA
- DHFR (dihydrofolate reductase): involved in, IDA PMID:2303423; IDA PMID:23707606; IBA
